Cell type: Pericytes, Gut
Species: Homo sapiens
Database: singleCellBase
Papers: Single-Cell Genomic Characterization Reveals the Cellular Reprogramming of the Gastric Tumor Microenvironment
Tissue: Gut

Markers, PMID 32060101 (2):
- PDGFRB (platelet derived growth factor receptor beta)
- RGS5 (regulator of G protein signaling 5)
